Organism: Homo sapiens
Source: Human Phenotype Ontology gene annotations

Genes with this phenotype in their diseases (5):
- RNF170 (ring finger protein 170): autosomal dominant sensory ataxia 1 (OMIM:608984, 1/2)
- FGF14 (fibroblast growth factor 14): spinocerebellar ataxia 27A (OMIM:193003)
- CACNA1A (calcium voltage-gated channel subunit alpha1 A): spinocerebellar ataxia type 6 (OMIM:183086)
- SETD5 (SET domain containing 5): Distal deletion 3p syndrome (ORPHA:1620, occasional)
- BRPF1 (bromodomain and PHD finger containing 1): Distal deletion 3p syndrome (ORPHA:1620, occasional)

Further genes annotated to more specific terms (5):
- CLIC5 (CLIC family member 5)
- ESPN (espin)
- FXN (frataxin)
- KARS1 (lysyl-tRNA synthetase 1)
- RFC1 (replication factor C subunit 1)

Phenotype: Abnormal vestibulo-ocular reflex
An abnormality of the vestibulo-ocular reflex (VOR). The VOR attempts to keep the image stable on the retina. Ideally passive or active head movements in one direction are compensated for by eye movements of equal magnitude.
Identifier: HP:0007670
Synonyms: Abnormal vestibuloocular reflex
Parent terms: is a Abnormal vestibular function
Child terms with annotated genes: Vestibular areflexia (4); Impaired visually enhanced vestibulo-ocular reflex (1)
